Organism: Macaca mulatta
Source: Gene Ontology annotations
Aspect: biological process
Evidence codes: IEA electronic annotation

Genes annotated directly (1):
- SLC16A1 (solute carrier family 16 member 1): involved in, IEA

GO term: behavioral response to nutrient
Any process that results in a change in the behavior of an organism as a result of a nutrient stimulus.
Identifier: GO:0051780
Synonyms: behavioural response to nutrient
Parent terms: is a behavior; part of response to nutrient
